Gene list: Spondylocostal dysostosis 4
Species: Homo sapiens
Database: Enrichr library Rare Diseases AutoRIF Gene Lists
Set type: genes associated with a disease
Resource: https://amp.pharm.mssm.edu/geneshot/

Genes (20):
- ARSD (arylsulfatase D)
- C5 (complement C5)
- CPM (carboxypeptidase M)
- DLL3 (delta like canonical Notch ligand 3)
- EGF (epidermal growth factor)
- HES1 (hes family bHLH transcription factor 1)
- HES2 (hes family bHLH transcription factor 2)
- HES3 (hes family bHLH transcription factor 3)
- HES5 (hes family bHLH transcription factor 5)
- HES7 (hes family bHLH transcription factor 7)
- JAG1 (jagged canonical Notch ligand 1)
- LFNG (LFNG O-fucosylpeptide 3-beta-N-acetylglucosaminyltransferase)
- MESP2 (mesoderm posterior bHLH transcription factor 2)
- NOTCH1 (notch receptor 1)
- NOTCH2 (notch receptor 2)
- NOTCH3 (notch receptor 3)
- POFUT1 (protein O-fucosyltransferase 1)
- PTER (phosphotriesterase related)
- SCD (stearoyl-CoA desaturase)
- TBX6 (T-box transcription factor 6)
